GO term: regulation of neural precursor cell proliferation
Species: Macaca mulatta
Database: Gene Ontology annotations
Description: Any process that modulates the frequency, rate or extent of neural precursor cell proliferation.
Identifier: GO:2000177
Parent terms: is a regulation of cell population proliferation
Regulates: regulates neural precursor cell proliferation
Child terms with annotated genes: regulation of oligodendrocyte progenitor proliferation (3); regulation of neuroblast proliferation (11); regulation of cell proliferation in midbrain (1); negative regulation of neural precursor cell proliferation (6); positive regulation of neural precursor cell proliferation (18)
Aspect: biological process
Evidence codes: IEA electronic annotation

Genes annotated directly (2):
- SIX3 (SIX homeobox 3): involved in, IEA
- TRIM71 (tripartite motif containing 71): involved in, IEA

Further genes annotated to more specific terms (26):
DCT FZD9 KDM1A ZNF335 DISC1 NR2E1 PROX1 LRRK2 WNT5A MDK PTN APPL2 TAFA1 TOX CNTFR GDPD2 RASSF10 SMARCD3 CTNNB1 LRP2 LHX2 DLL4 KDM2B INSM1 FZD3
DISP3
